# TG(20:0/20:3(5Z,8Z,11Z)/20:3(5Z,8Z,11Z))

Organism: Homo sapiens
Source: Harmonizome dataset HMDB Metabolites of Enzymes
Set type: metabolite
Association: protein-metabolite associations by manual literature curation
Measurement: association by literature curation

Genes (34):
- DGAT1 (diacylglycerol O-acyltransferase 1)
- CEL (carboxyl ester lipase)
- LIPG (lipase G, endothelial type)
- PLB1 (phospholipase B1)
- MOGAT3 (monoacylglycerol O-acyltransferase 3)
- LIPC (lipase C, hepatic type)
- LPL (lipoprotein lipase)
- CES1 (carboxylesterase 1)
- MOGAT2 (monoacylglycerol O-acyltransferase 2)
- MGLL (monoglyceride lipase)
- CPT1A (carnitine palmitoyltransferase 1A)
- APOA5 (apolipoprotein A5)
- MTTP (microsomal triglyceride transfer protein)
- APOA4 (apolipoprotein A4)
- APOE (apolipoprotein E)
- CPT1B (carnitine palmitoyltransferase 1B)
- P4HB (prolyl 4-hydroxylase subunit beta)
- DGAT2 (diacylglycerol O-acyltransferase 2)
- PNLIPRP2 (pancreatic lipase related protein 2 (gene/pseudogene))
- LIPA (lipase A, lysosomal acid type)
- APOC3 (apolipoprotein C3)
- PNLIP (pancreatic lipase)
- LIPF (lipase F, gastric type)
- MOGAT1 (monoacylglycerol O-acyltransferase 1)
- CD36 (CD36 molecule (CD36 blood group))
- SLC27A1 (solute carrier family 27 member 1)
- APOA1 (apolipoprotein A1)
- PNPLA3 (patatin like domain 3, 1-acylglycerol-3-phosphate O-acyltransferase)
- PNLIPRP1 (pancreatic lipase related protein 1)
- LIPE (lipase E, hormone sensitive type)
- CETP (cholesteryl ester transfer protein)
- PNPLA4 (patatin like domain 4, phospholipase and triacylglycerol lipase)
- APOB (apolipoprotein B)
- CPT2 (carnitine palmitoyltransferase 2)

Link: http://www.hmdb.ca/metabolites/HMDB45797
